# REN

Organism: Homo sapiens
Source: Harmonizome dataset Pathway Commons Protein-Protein Interactions
Set type: interacting protein
Association: protein-protein associations from low-throughput or high-throughput protein-protein interaction data
Measurement: association by data aggregation

renin. Renin catalyzes the first step in the activation pathway of angiotensinogen--a cascade that can result in aldosterone release,vasoconstriction, and increase in blood pressure. Renin, an aspartyl protease, cleaves angiotensinogen to form angiotensin I, which is converted to angiotensin II by angiotensin I converting enzyme, an important regulator of blood pressure and electrolyte balance. Transcript variants that encode different protein isoforms and that arise from alternative splicing and the use of alternative promoters have been described, but their full-length nature has not been determined. Mutations in this gene have been shown to cause familial hyperproreninemia. [provided by RefSeq, Jul 2008] (NCBI Entrez Gene Database, 5972)

Genes (8):
AGT ATP6AP2 CTSB KCTD15 M6PR PCSK1 PCSK5 RENBP

Link: http://www.ncbi.nlm.nih.gov/gene/5972
